cell cortex region (GO:0099738)
Homo sapiens, miEAA, GO Annotations indirect mature

microRNAs (120):
hsa-miR-1273c, hsa-miR-675-5p, hsa-miR-6864-3p, hsa-miR-7-2-3p, hsa-miR-550b-2-5p, hsa-miR-4257, hsa-miR-4430, hsa-miR-1-3p, hsa-miR-891a-3p, hsa-miR-4719, hsa-miR-129-5p, hsa-miR-6781-3p, hsa-miR-3664-5p, hsa-miR-193b-3p, hsa-miR-329-3p, hsa-miR-569, hsa-miR-504-3p, hsa-miR-4474-5p, hsa-miR-383-3p, hsa-miR-210-3p, hsa-miR-6753-5p, hsa-miR-676-5p, hsa-miR-4673, hsa-miR-1911-3p, hsa-miR-7112-3p,
hsa-miR-4797-5p, hsa-miR-5693, hsa-miR-93-5p, hsa-miR-550a-5p, hsa-miR-5698, hsa-miR-4704-3p, hsa-miR-3683, hsa-miR-211-3p, hsa-miR-2467-3p, hsa-miR-192-5p, hsa-miR-215-5p, hsa-miR-924, hsa-miR-7113-5p, hsa-miR-148a-5p, hsa-miR-7112-5p, hsa-miR-4526, hsa-miR-6760-3p, hsa-miR-4672, hsa-miR-3135b, hsa-miR-200c-5p, hsa-miR-17-3p, hsa-miR-122-5p, hsa-miR-603, hsa-miR-6511a-5p, hsa-miR-5186,
hsa-miR-500b-3p, hsa-miR-9-3p, hsa-miR-6879-3p, hsa-miR-4714-5p, hsa-miR-6516-5p, hsa-miR-25-3p, hsa-miR-665, hsa-miR-320d, hsa-miR-1271-3p, hsa-miR-92a-3p, hsa-miR-3941, hsa-miR-103b, hsa-miR-377-5p, hsa-miR-4645-5p, hsa-miR-143-5p, hsa-miR-3660, hsa-miR-3612, hsa-miR-378a-5p, hsa-miR-6086, hsa-miR-1208, hsa-miR-138-5p, hsa-miR-4524a-3p, hsa-miR-409-5p, hsa-miR-6840-3p, hsa-miR-550b-3p,
hsa-miR-5007-5p, hsa-miR-1296-5p, hsa-miR-361-5p, hsa-miR-1252-5p, hsa-miR-8485, hsa-miR-3065-3p, hsa-miR-766-3p, hsa-miR-3652, hsa-miR-6854-5p, hsa-miR-1910-3p, hsa-miR-323a-3p, hsa-miR-7846-3p, hsa-miR-15a-5p, hsa-miR-2682-3p, hsa-miR-7-1-3p, hsa-miR-4466, hsa-miR-1827, hsa-miR-6816-3p, hsa-miR-455-3p, hsa-miR-1972, hsa-miR-3672, hsa-miR-16-5p, hsa-miR-466, hsa-miR-362-3p, hsa-miR-550a-3p,
hsa-miR-6773-3p, hsa-miR-320c, hsa-miR-215-3p, hsa-miR-6721-5p, hsa-miR-650, hsa-miR-331-3p, hsa-miR-8055, hsa-miR-7705, hsa-miR-564, hsa-miR-320a-3p, hsa-miR-4695-5p, hsa-miR-550a-3-5p, hsa-miR-373-3p, hsa-miR-186-5p, hsa-miR-32-3p, hsa-miR-5687, hsa-miR-4767, hsa-miR-514a-5p, hsa-miR-6499-3p, hsa-miR-335-5p
